cytomegalovirus retinitis
Xenopus tropicalis, Alliance of Genome Resources disease annotations

A retinitis that has material basis in Cytomegalovirus.

Identifier: DOID:0080160
Synonyms: CMV retinitis; cytomegaloviral retinitis
Parent terms: is a retinitis; is a Viral Eye Infections; is a Cytomegalovirus Infections
Evidence codes: IEA electronic annotation

Associated genes (2):
- mhc1-uaa (major histocompatibility complex, class I, UA alpha chain): implicated via orthology, IEA based on HLA-B (Hsa)
- mhc1-uca (major histocompatibility complex, class 1, UC alpha chain): implicated via orthology, IEA based on HLA-B (Hsa)
